# hydrolase activity, hydrolyzing O-glycosyl compounds

Organism: Nakaseomyces glabratus CBS 138
Source: Gene Ontology annotations
Aspect: molecular function
Evidence codes: IEA electronic annotation

Catalysis of the hydrolysis of any O-glycosyl bond.

Genes annotated directly: enables, IEA (15):
CAGL0A02904g, CAGL0G00220g, CAGL0G09515g, CAGL0H10120g, CAGL0I00484g, CAGL0J08910g, CAGL0L09493g, CAGL0M03377g, CAGL0M08756g, CRH1, CTS1, MP65, ROT2, SCW4, UTR2

Further genes annotated to more specific terms (9):
ATH1, CAGL0E05148g, CAGL0F01771g, CAGL0H00682g, CAGL0L10582g, CAGL0M04565g, CAGL0M05049g, DCW1, NTH1

Identifier: GO:0004553
Synonyms: O-glucosyl hydrolase activity
Parent terms: is a hydrolase activity, acting on glycosyl bonds
Child terms with annotated genes: mannosidase activity (4); glucosidase activity (4); trehalase activity (2); beta-glucanase activity (1)
